# regulation of DNA repair

Organism: Homo sapiens
Source: Harmonizome dataset GO Biological Process Annotations 2025
Set type: biological process
Association: gene-biological process associations from curated gene annotations
Measurement: association by literature curation

Any process that modulates the frequency, rate or extent of DNA repair. (Gene Ontology, GO_0006282)

Genes (131):
RUVBL1, H2AX, ACTR8, BRCC3, PHF13, SGF29, ARID2, RUVBL2, ERCC8, TAF7, TADA2B, VPS72, SUPT3H, INO80E, UCHL5, DPF3, SMARCD1, EYA2, PHF10, UBE2V1, YEATS4, MBTD1, NFRKB, SIRT1, DPF2,
PPP4R2, EYA1, EYA3, PPP4C, MORF4L1, RADX, RNF8, EP400, EPC1, BCL7C, TAF5L, DMAP1, ACTL6B, DPF1, ATXN7, SIRT7, BRD7, UBE2V2, TRIM28, MEAF6, TMEM161A, BCL7B, ACTR5, INO80D, USP1,
SMARCC1, ARID1A, USP22, SMARCA4, RNF168, INO80, SF3B3, SMCHD1, TAF4, CCDC117, CEBPG, TAF9, KAT2A, INO80C, RAD52, MRGBP, ACTL6A, TRRAP, TAF5, AXIN2, TAF6L, POLH, SMARCD3, SUPT7L, PPP4R3C,
POTEF, EYA4, NPAS2, UIMC1, YY1, SMARCE1, TAF10, PML, SF3B5, BARD1, PBRM1, PCNA, BABAM2, ABRAXAS1, BRD8, DHX9, ENY2, TIGAR, BABAM1, KAT7, FGF10, DEK, PARG, BRCA1, TADA1,
MCRS1, SMARCD2, TAF6, BCL7A, PARP1, UBE2N, PPP4R3B, SUPT20H, INO80B, CDK9, ATRIP, TFPT, TADA3, ERCC6, TAF12, ATXN7L3, KAT2B, KAT5, SMARCB1, ING3, SERPINA2, TAF2, WRAP53, EGFR, EPC2,
SMARCA2, MORF4L2, ARID1B, RPS3, SMARCC2, PPP4R3A

Link: http://amigo.geneontology.org/amigo/term/GO:0006282
